# favism

Organism: Mus musculus
Source: Rat Genome Database disease ontology annotations
Evidence codes: IAGP association of genotype and phenotype; ISO sequence orthology

A glucosephosphate dehydrogenase deficiency characterized by a hemolytic reaction to consumption of broad beans.

Genes annotated directly (3):
- Cask (calcium/calmodulin dependent serine protein kinase): ISO from ClinVar PMID:25741868
- G6pdx (glucose-6-phosphate dehydrogenase X-linked): IAGP from MouseDO; ISO from ClinVar PMID:1008056; ISO from CTD PMID:12028056; 1 more
- Ikbkg (inhibitor of kappaB kinase gamma): ISO from ClinVar PMID:10480214

Identifier: DOID:13628
Synonyms: Favisms; nonspherocytic hemolytic anemia due to G6PD deficiency
Parent terms: is a X-linked monogenic disease; is a congenital nonspherocytic hemolytic anemia; is a glucosephosphate dehydrogenase deficiency; is a Plant Poisoning; is a Foodborne Diseases
